# GOBP_RNA_5_END_PROCESSING

Organism: Mus musculus
Source: MSigDB 2026.2.Mm, GO biological process

RNA 5'-end processing

Members (30):
Nop9, Pop5, Ncbp1, Noc4l, Rpp25l, Rpp21, Cmtr1, Pnpt1, Rpp25, Ssb, Tgs1, Rpp30, Pop4, Rpp40, Rngtt, Ramacl, Hsd17b10, Prorp, Rnmt, Cmtr2, Trmt10c, Rpp38, Rpp14, Pop7, Thg1l,
Tbl3, Ramac, Abt1, Pop1, Fcf1

Exact source: GO:0000966
